Organism: Homo sapiens
Source: Gene Ontology annotations
Aspect: biological process
Evidence codes: IDA direct assay; IEA electronic annotation; IEP expression pattern; IMP mutant phenotype; ISS sequence or structural similarity; NAS non-traceable author statement; TAS traceable author statement

Genes annotated directly (15):
- ADTRP (androgen dependent TFPI regulating protein): involved in, IEP (has input 17beta-hydroxy-5alpha-androstan-3-one) PMID:21868574
- AR (androgen receptor): involved in, IMP PMID:12902338
- ATP1A1 (ATPase Na+/K+ transporting subunit alpha 1): involved in, IDA (has input ouabain) PMID:11546672
- ATP1A2 (ATPase Na+/K+ transporting subunit alpha 2): involved in, IDA (has input ouabain) PMID:14742675; IEA
- ATP1A3 (ATPase Na+/K+ transporting subunit alpha 3): involved in, NAS (has input ouabain) PMID:11546672
- HSPA1A (heat shock protein family A (Hsp70) member 1A): involved in, TAS; IEA
- HSPA1B (heat shock protein family A (Hsp70) member 1B): involved in, TAS; IEA
- HSPA8 (heat shock protein family A (Hsp70) member 8): involved in, TAS; IEA
- MED1 (mediator complex subunit 1): involved in, IDA PMID:18391015
- MGARP (mitochondria localized glutamic acid rich protein): involved in, ISS
- NKX3-1 (NK3 homeobox 1): involved in, IDA PMID:19886863
- NR3C1 (nuclear receptor subfamily 3 group C member 1): involved in, IDA PMID:15769988; IDA PMID:17635946
- TFPI (tissue factor pathway inhibitor): involved in, IEP (has input 17beta-hydroxy-5alpha-androstan-3-one) PMID:21868574
- UBE2L3 (ubiquitin conjugating enzyme E2 L3): involved in, IMP PMID:15367689
- URI1 (URI1 prefoldin like chaperone): involved in, IDA PMID:21730289

Further genes annotated to more specific terms (129):
PAQR8, HCN2, EGLN2, NR2E3, DDX54, UGT1A9, SCNN1G, CST11, PARK7, PLPP1, NR4A3, TRIP4, SAFB, KDM4C, GPER1, CCDC62, PADI2, MT-ND3, SCNN1A, POU4F2, OR51E2, PHB1, PCK1, ERRFI1, FLT3,
EDN1, DDX17, AQP1, ZFP36L2, NR1D1, GSK3A, ESRRG, UGT1A8, JAK2, ACOD1, KLF9, GSK3B, NEDD4, CALR, GSTP1, HMGCS2, AKR1C3, TADA3, PPARGC1B, BCL2L11, TBX2, AIFM1, YWHAH, ESR1, ESRRB,
SOX10, FECH, CASP9, PGR, ZMIZ1, FOXO3, SSTR5, NR2C1, UGT1A7, RXRG, UGT1A4, C1orf116, NCOA4, EFCAB6, DAXX, PGRMC2, RNF14, CFLAR, RXRA, SCNN1D, RXRB, NEUROD1, TFAP4, PMEPA1, DEFA3,
UBR5, REST, TMF1, ABHD2, VPS54, UGT1A5, RWDD1, UBE3A, SCGB2A1, UGT1A1, NR2E1, ESRRA, ATP5F1A, KDM3A, CALCOCO1, AXIN2, ZDHHC7, PCK2, VDR, HNRNPU, SRC, DDX5, SSTR4, ISL1, SSTR2,
TRERF1, PPARD, SERPINF1, UGT1A10, TGFB1, NR3C2, PAQR7, SCNN1B, RHOXF1, FAM107A, ZNF764, NCOA1, ESR2, USP8, RBFOX2, PDE3A, SRD5A1, ASS1, PPARA, STC1, WBP2, DEFA1, HDAC2, UGT1A6, ZFP36L1,
ZFP36, UGT1A3, ANXA1, SCGB2A2

GO term: cellular response to steroid hormone stimulus
Any process that results in a change in state or activity of a cell (in terms of movement, secretion, enzyme production, gene expression, etc.) as a result of a steroid hormone stimulus.
Identifier: GO:0071383
Parent terms: is a cellular response to hormone stimulus; is a response to steroid hormone; is a cellular response to lipid
Child terms with annotated genes: steroid hormone receptor signaling pathway (74); cellular response to corticosteroid stimulus (59); cellular response to progesterone stimulus (5)
